MP:0000383 abnormal hair follicle orientation
Mus musculus, Enrichr library MGI Mammalian Phenotype 2017

Set type: genes associated with a phenotype

Genes (15):
- Adam17 (a disintegrin and metallopeptidase domain 17)
- C8ORF44-SGK3
- Celsr1 (cadherin, EGF LAG seven-pass G-type receptor 1)
- CTSV
- Cux1 (cut-like homeobox 1)
- Egfr (epidermal growth factor receptor)
- Ets2 (Ets proto-oncogene 2, transcription factor)
- Foxe1 (forkhead box E1)
- Fzd6 (frizzled class receptor 6)
- Ksr1 (kinase suppressor of ras 1)
- Pkp3 (plakophilin 3)
- Prickle1 (prickle planar cell polarity protein 1)
- Shh (sonic hedgehog signaling molecule)
- Trpv3 (transient receptor potential cation channel, subfamily V, member 3)
- Zdhhc21 (zinc finger, DHHC domain containing 21)
